# Beige adipocyte, Adipose tissue

Organism: Homo sapiens
Source: CellMarker 2.0
Tissue: Adipose tissue
Condition: normal

Marker genes (1):
- TNFRSF9 (TNF receptor superfamily member 9): experiment (PMID 32286228)

Cell Ontology: CL:0001070
Papers: Single cell transcriptomics identifies a unique adipose lineage cell population that regulates bone marrow environment. eLife 2020 (PMID 32286228)
